regulation of monoatomic cation transmembrane transport
Danio rerio, Gene Ontology annotations

Any process that modulates the frequency, rate or extent of cation transmembrane transport.

Identifier: GO:1904062
Parent terms: is a regulation of monoatomic ion transmembrane transport
Regulates: regulates monoatomic cation transmembrane transport
Child terms with annotated genes: regulation of proton transport (1); regulation of potassium ion transmembrane transport (10); regulation of sodium ion transmembrane transport (6); regulation of calcium ion transmembrane transport (13); positive regulation of cation transmembrane transport (9)
Aspect: biological process
Evidence codes: IEA electronic annotation

Genes annotated directly (2):
- wnk3 (WNK lysine deficient protein kinase 3): involved in, IEA
- nedd4l (NEDD4 like E3 ubiquitin protein ligase): involved in, IEA

Further genes annotated to more specific terms (29):
- abcc9 (ATP binding cassette subfamily C member 9)
- akap6 (A-kinase anchoring protein 6)
- aplnra (apelin receptor a)
- aplnrb (apelin receptor b)
- bcl2l10 (BCL2 like 10)
- cacng1b (calcium voltage-gated channel auxiliary subunit gamma 1b)
- cacng6b (calcium voltage-gated channel auxiliary subunit gamma 6b)
- casq1a (calsequestrin 1a)
- casq1b (calsequestrin 1b)
- desma (desmin a)
- dpp6a (dipeptidyl peptidase like 6a)
- dpp6b (dipeptidyl peptidase like 6b)
- fxyd11 (FXYD domain containing ion transport regulator 11)
- fxyd2 (FXYD domain containing ion transport regulator 2)
- fxyd3 (FXYD domain containing ion transport regulator 3)
- fxyd7 (FXYD domain containing ion transport regulator 7)
- kcnab2b (potassium voltage-gated channel subfamily A regulatory beta subunit 2b)
- kcnip1b (potassium voltage-gated channel interacting protein 1b)
- kcnip2 (potassium voltage-gated channel interacting protein 2)
- kcnip3a (potassium voltage-gated channel interacting protein 3a)
- kcnip4b (potassium voltage-gated channel interacting protein 4b)
- scn4aa (sodium channel, voltage-gated, type IV, alpha, a)
- scn4ab (sodium channel, voltage-gated, type IV, alpha, b)
- selenon (selenoprotein N)
- si:ch211-266g18.10 (si:ch211-266g18.10)
- si:dkey-43k4.5 (si:dkey-43k4.5)
- stac3 (SH3 and cysteine rich domain 3)
- tmem38a (transmembrane protein 38A)
- wnk4a (WNK lysine deficient protein kinase 4a)
